Transcription factor: AEBP1 (AE binding protein 1)
Species: Homo sapiens
Database: ChEA3 tissue library, lung
Content: genes co-expressed with the factor in samples of this tissue

Co-expressed genes (300):
BGN, LUM, PODN, PLVAP, ITGBL1, PRELP, LTBP2, SLIT3, NBL1, SPON1, A2M, ECM2, TNS2, ADAMTSL2, TNS1, FBLN1, FNDC1, PLXND1, MYH11, HTRA3, SYNPO, DAAM2, TIMP3, IL1R1, CHRDL1,
SPARCL1, DPT, THBS2, HEYL, CD34, SMOC2, TNXB, ERG, ABI3BP, OLFML2B, LRP1, C1R, SH3D19, SULF1, LTBP4, KANK2, AQP1, CD93, MXRA5, RGS5, RGL1, MMRN2, COL6A6, MYH10, AOC3,
CXCL12, SFRP2, POSTN, CLEC14A, MAMDC2, ANTXR1, MGP, KCTD12, GAS7, COL8A2, CPXM2, COL6A5, LHFPL6, SCN4B, CTDSP2, C1QTNF7, ARHGAP31, TBC1D2B, ENG, C1S, SELENOP, H6PD, HEG1, NFIX, CTSO,
CACNA1C, FZD1, COL14A1, ITGA8, C7, SOD3, ASPN, RAPGEF5, GSN, CYYR1, CDH5, RASL12, ACE, SKI, C3, ZBTB4, TMEM119, ISLR, PLXDC2, MYO1D, PDLIM3, CMKLR1, TACC1, VWF, COL5A3,
DOCK6, ROBO4, SHROOM4, CBX7, FHL5, CYBRD1, FBLN5, EGFL6, DCHS1, TBX4, DIPK2B, FBLN2, CCL14, SERPINF1, SLC34A2, RPS6KA2, EFCC1, PDGFRB, ENPP2, COL15A1, KDR, ARHGEF15, PLXNA2, LMCD1, SORBS1,
PPP1R12B, ADGRF5, ADH1B, NOTCH4, ACVRL1, CGNL1, HSPG2, ADARB1, STAB1, ISM1, ARHGEF17, FAM13C, MOXD1, IGSF10, ADGRL4, PTPRB, ABCA8, ADD1, HMCN1, FIBIN, FCHSD2, SCARB2, CD302, PLPP3, PREX2,
SNED1, EPAS1, GIMAP8, MAOB, AFF1, CTSZ, JCHAIN, PCDHGC3, DOCK4, NPNT, RERE, MAP3K6, KCNA5, TBC1D9, VASH1, KLF9, BCL6B, C1QTNF5, HSPA12B, PMP22, DCN, BMPR2, SHANK3, ADCY4, LAMA2,
MEF2A, LDB2, VEGFD, EDNRA, CD4, HDAC7, FYCO1, FGD5, SSC5D, TGFBR2, MARF1, SSPN, TMT1A, RAI2, NXPH3, MAN1A1, ADAMTS8, RP5-1052I5.2, STAT2, SCN7A, IQSEC1, TCF4, PCDH12, TANC1, RASIP1,
SFRP4, MEGF6, IL33, PLN, KIF26B, SETBP1, HLA-DOA, HIP1, PHF2, TGFB3, LBH, SHE, LAMB2, FRY, SLCO2A1, ANGPTL1, NDNF, TRIM8, SASH1, CASKIN2, PDPN, FRZB, NEURL1B, FILIP1L, HEPH,
ARAP3, JAM2, SERPING1, SAMHD1, SVEP1, OLFML1, AXIN2, STAT6, COL16A1, TMEM176B, NUAK1, VSTM4, BMP5, SYNPO2, KCNS3, C4A, PCDH17, PRRX1, RHOJ, PDZD2, TRANK1, CRISPLD2, TEK, WDTC1, GRIA1,
DENND2B, IGIP, STAT3, DOCK9, ADAMTS1, SH3PXD2A, NPR1, SPRED1, FMO3, EOGT, COL10A1, QKI, ELN, CFH, SLCO2B1, FZD4, FHL1, MLLT6, SNX1, PLEKHG1, RAPGEF3, NOTCH1, PTGIS, HLF, PARM1,
KLF13, CPA3, FAM20A, AOX1, RAPGEF1, INSR, AC255361.1, TLE2, PKD2, NFASC, MMP2, RUNX1, APOLD1, FMNL3, GPC3, ASAP3, DAB2IP, RBMS2, MPEG1, EDNRB, RCAN2, ARHGEF11, IGHG1, ARAP1, PRX
